Organism: Homo sapiens
Source: Enrichr library Orphanet Augmented 2021
Set type: genes associated with a disease
Resource: http://www.orphadata.org/

Genes (101):
- ADNP (activity dependent neuroprotector homeobox)
- AFF4 (ALF transcription elongation factor 4)
- AKAP11 (A-kinase anchoring protein 11)
- ALMS1 (ALMS1 centrosome and basal body associated protein)
- ANKRD17 (ankyrin repeat domain 17)
- ARHGAP35 (Rho GTPase activating protein 35)
- ASH1L (ASH1 like histone lysine methyltransferase)
- ASXL2 (ASXL transcriptional regulator 2)
- ATG2B (autophagy related 2B)
- ATXN2 (ataxin 2)
- BLTP1 (bridge-like lipid transfer protein family member 1)
- BOD1L1 (biorientation of chromosomes in cell division 1 like 1)
- BPTF (bromodomain PHD finger transcription factor)
- BRAF (B-Raf proto-oncogene, serine/threonine kinase)
- CDK12 (cyclin dependent kinase 12)
- CDK13 (cyclin dependent kinase 13)
- CEP350 (centrosomal protein 350)
- CHD6 (chromodomain helicase DNA binding protein 6)
- CHD8 (chromodomain helicase DNA binding protein 8)
- CLASP1 (cytoplasmic linker associated protein 1)
- CREBBP (CREB binding lysine acetyltransferase)
- DIP2B (DIP2 acetate--CoA ligase B (putative))
- DYNC1H1 (dynein cytoplasmic 1 heavy chain 1)
- EIF4G3 (eukaryotic translation initiation factor 4 gamma 3)
- EP300 (EP300 lysine acetyltransferase)
- EP400 (E1A binding protein p400)
- ERC1 (ELKS/RAB6-interacting/CAST family member 1)
- FAM193A (family with sequence similarity 193 member A)
- GATAD2B (GATA zinc finger domain containing 2B)
- GIGYF2 (GRB10 interacting GYF protein 2)
- GPATCH8 (G-patch domain containing 8)
- HECTD4 (HECT domain E3 ubiquitin protein ligase 4)
- HELZ (helicase with zinc finger)
- HERC1 (HECT and RLD domain containing E3 ubiquitin protein ligase family member 1)
- HERC2 (HECT and RLD domain containing E3 ubiquitin protein ligase 2)
- HIPK1 (homeodomain interacting protein kinase 1)
- HUWE1 (HECT, UBA and WWE domain containing E3 ubiquitin protein ligase 1)
- ICE1 (interactor of little elongation complex ELL subunit 1)
- KANSL1 (KAT8 regulatory NSL complex subunit 1)
- KAT6A (lysine acetyltransferase 6A)
- KAT6B (lysine acetyltransferase 6B)
- KMT2A (lysine methyltransferase 2A)
- KMT2C (lysine methyltransferase 2C)
- KMT2D (lysine methyltransferase 2D)
- LARP1 (La ribonucleoprotein 1, translational regulator)
- MACF1 (microtubule actin crosslinking factor 1)
- MDN1 (midasin AAA ATPase 1)
- MED13L (mediator complex subunit 13L)
- MTR (5-methyltetrahydrofolate-homocysteine methyltransferase)
- MYCBP2 (MYC binding protein 2)
- MYO9A (myosin IXA)
- NCOA6 (nuclear receptor coactivator 6)
- NF1 (neurofibromin 1)
- NIPBL (NIPBL cohesin loading factor)
- NR2C2 (nuclear receptor subfamily 2 group C member 2)
- PCM1 (pericentriolar material 1)
- PHF3 (PHD finger protein 3)
- PIKFYVE (phosphoinositide kinase, FYVE-type zinc finger containing)
- POGZ (pogo transposable element derived with ZNF domain)
- PRPF8 (pre-mRNA processing factor 8)
- PRRC2B (proline rich coiled-coil 2B)
- PRRC2C (proline rich coiled-coil 2C)
- PUM2 (pumilio RNA binding family member 2)
- RALGAPB (Ral GTPase activating protein non-catalytic subunit beta)
- RANBP2 (RAN binding protein 2)
- RFX7 (regulatory factor X7)
- RPRD2 (regulation of nuclear pre-mRNA domain containing 2)
- SCAF8 (SR-related CTD associated factor 8)
- SECISBP2L (SECIS binding protein 2 like)
- SETD2 (SET domain containing 2, histone lysine methyltransferase)
- SETD5 (SET domain containing 5)
- SIK2 (salt inducible kinase 2)
- SMARCC2 (SWI/SNF related BAF chromatin remodeling complex subunit C2)
- SMG1 (SMG1 nonsense mediated mRNA decay associated PI3K related kinase)
- SON (SON DNA and RNA binding protein)
- SPEN (spen family transcriptional repressor)
- SRCAP (Snf2 related CREBBP activator protein)
- SRRM2 (serine/arginine repetitive matrix 2)
- STRN (striatin)
- TAF1 (TATA-box binding protein associated factor 1)
- TAOK1 (TAO kinase 1)
- TMEM131 (transmembrane protein 131)
- TNRC6A (trinucleotide repeat containing adaptor 6A)
- TRIP12 (thyroid hormone receptor interactor 12)
- TRRAP (transformation/transcription domain associated protein)
- TTBK2 (tau tubulin kinase 2)
- UBE4B (ubiquitination factor E4B)
- UBN2 (ubinuclein 2)
- UBR3 (ubiquitin protein ligase E3 component n-recognin 3)
- UBR4 (ubiquitin protein ligase E3 component n-recognin 4)
- UBR5 (ubiquitin protein ligase E3 component n-recognin 5)
- USP24 (ubiquitin specific peptidase 24)
- USP34 (ubiquitin specific peptidase 34)
- USP9X (ubiquitin specific peptidase 9 X-linked)
- VPS13D (vacuolar protein sorting 13 homolog D)
- WAC (WW domain containing adaptor with coiled-coil)
- WDR26 (WD repeat domain 26)
- WNK1 (WNK lysine deficient protein kinase 1)
- YLPM1 (YLP motif containing 1)
- ZNF318 (zinc finger protein 318)
- ZNF609 (zinc finger protein 609)

Gene set: Pseudohypoaldosteronism type 2C ORPHA:88940
